# atrial septum secundum morphogenesis

Organism: Bos taurus
Source: Gene Ontology annotations
Aspect: biological process
Evidence codes: IEA electronic annotation

The process in which anatomical structure of an atrial septum secundum is generated and organized.

Genes annotated directly (1):
- GATA4 (GATA binding protein 4): involved in, IEA

Identifier: GO:0003290
Parent terms: is a atrial septum morphogenesis; part of septum secundum development
